Compound: PD001615
Species: Homo sapiens
Database: Probes & Drugs

Targets (8):
- ALDH1A1 (aldehyde dehydrogenase 1 family member A1): biochemical pActivity 4.4
- CYP2C9 (cytochrome P450 family 2 subfamily C member 9): biochemical pActivity 4.6
- CYP3A4 (cytochrome P450 family 3 subfamily A member 4): biochemical pActivity 4.9
- HPGD (15-hydroxyprostaglandin dehydrogenase): biochemical pActivity 4.5
- PARP1 (poly(ADP-ribose) polymerase 1): biochemical pActivity 5.02
- PIM1 (Pim-1 proto-oncogene, serine/threonine kinase): biochemical pActivity 5.34
- TNKS (tankyrase): biochemical pActivity 6.54
- TNKS2 (tankyrase 2): biochemical pActivity 6.2
